insulin receptor activity
Sus scrofa, Gene Ontology annotations

Combining with insulin receptor ligand and transmitting the signal across the plasma membrane to initiate a change in cell activity.

Identifier: GO:0005009
Synonyms: insulin-activated receptor activity
Parent terms: is a transmembrane receptor protein tyrosine kinase activity; is a protein-hormone receptor activity
Aspect: molecular function
Evidence codes: IBA biological aspect of ancestor; IEA electronic annotation

Genes annotated directly (2):
- INSRR (insulin receptor related receptor): enables, IBA
- INSR (insulin receptor): enables, IEA
